CCA tRNA nucleotidyltransferase activity
Saccharomyces cerevisiae S288C, Gene Ontology annotations

Catalysis of the reaction: a tRNA precursor + ATP + 2 CTP = a tRNA with a 3' CCA end + 3 diphosphate.

Identifier: GO:0004810
Parent terms: is a cytidylyltransferase activity; is a catalytic activity, acting on a tRNA
Aspect: molecular function
Evidence codes: IDA direct assay; IEA electronic annotation

Genes annotated directly (1):
- CCA1 (tRNA adenylyltransferase): enables, IDA (occurs in mitochondrial matrix) PMID:1634528; IEA
